# Thyroid Cancer

Organism: Homo sapiens
Source: PanelApp Australia gene panels (green: diagnostic grade; amber: borderline; red: low evidence)

This panel contains genes associated with thyroid cancer. Only ‘Green’ genes should be tested and analysed for clinical testing, as they have sufficient peer-reviewed published evidence of association with thyroid cancer and are clinically actionable for diagnostic and/or predictive genetic testing. Ensure testing includes copy number variant (CNV) analysis, as CNVs contribute to a clinically significant proportion of pathogenic variants associated with familial risk of cancer. This panel has been compared against the Genomics England PanelApp and aligned with any assessments by ClinGen. This panel has been developed under the guidance of experts in cancer genetics (Dr Helen Mar Fan and Dr Nicola Poplawski).

Genes on the panel (6):
- APC (APC regulator of Wnt signaling pathway): green, (monoallelic; Thyroid cancer, MONDO:0002108; Thyroid gland papillary carcinoma, MONDO:0005075)
- CDKN1B (cyclin dependent kinase inhibitor 1B): green, (monoallelic; Thyroid cancer, MONDO:0002108; Thyroid gland papillary carcinoma, MONDO:0005075)
- DICER1 (dicer 1, ribonuclease III): green, (monoallelic; Thyroid cancer, MONDO:0002108; Thyroid gland papillary carcinoma, MONDO:0005075)
- PRKAR1A (protein kinase cAMP-dependent type I regulatory subunit alpha): green, (monoallelic; Thyroid cancer, MONDO:0002108; Thyroid gland follicular carcinoma, MONDO:0005034)
- PTEN (phosphatase and tensin homolog): green, (monoallelic; Thyroid cancer, MONDO:0002108; Thyroid gland follicular carcinoma, MONDO:0005034)
- RET (ret proto-oncogene): green, (monoallelic; Thyroid cancer, MONDO:0002108; Medullary thyroid gland carcinoma, MONDO:0015277)

Parent terms: is a Cancer Predisposition
